Organism: Homo sapiens
Source: Enrichr library Azimuth 2023
Set type: marker genes of a cell type
Resource: https://azimuth.hubmapconsortium.org/

Genes (9):
PCDH11X, ADGRG6, FEZF2, LINC01107, SGCZ, VWC2L, BTNL9, EDNRB, LINC00922

Set: Motor Cortex-cluster-FEZF2+ LINC01107+ Layer 3-5 Glutamatergic Neuron
